# PMC2739295__F6

Organism: Homo sapiens
Source: Harmonizome dataset PFOCR Pathway Figure Associations 2023
Set type: pathway

Gene Expression Profiling in Cells with Enhanced Gamma-Secretase Activity (Pathway Figure Optical Character Recognition, )

Genes (11):
CD44, GSK3B, LRP5, LRP6, PROC, PTPRG, SIAH1, SPP1, UPP1, VIM, WNT1

Study: PMC2739295
Link: https://pfocr.wikipathways.org/figures/PMC2739295__F6.html
